Organism: Homo sapiens
Source: Gene Ontology annotations
Aspect: biological process
Further genes annotated only to more specific terms: 608
Evidence codes: IBA biological aspect of ancestor; IDA direct assay; IEA electronic annotation; ISS sequence or structural similarity; NAS non-traceable author statement; TAS traceable author statement

Genes annotated directly (18):
- C2 (complement C2): involved in, NAS PMID:12878586; NAS PMID:19302245
- C3 (complement C3): involved in, NAS PMID:12878586; NAS PMID:15454921; NAS PMID:23901101; NAS PMID:27031863
- C4A (complement C4A (Chido/Rodgers blood group)): involved in, NAS PMID:12878586; NAS PMID:19302245
- C4B (complement C4B (Chido/Rodgers blood group)): involved in, NAS PMID:12878586; NAS PMID:19302245
- C5 (complement C5): involved in, NAS PMID:30552328
- C6 (complement C6): involved in, NAS PMID:30552328
- C7 (complement C7): involved in, NAS PMID:30552328
- C8A (complement C8 alpha chain): involved in, NAS PMID:30552328
- C8B (complement C8 beta chain): involved in, NAS PMID:30552328
- C8G (complement C8 gamma chain): involved in, NAS PMID:30552328
- C9 (complement C9): involved in, NAS PMID:30552328
- CFB (complement factor B): involved in, NAS PMID:23901101; NAS PMID:27031863
- CFP (complement factor properdin): involved in, NAS PMID:23901101
- GPR151 (G protein-coupled receptor 151): involved in, ISS
- IFNL1 (interferon lambda 1): involved in, TAS PMID:16014923; IEA
- MIR136 (microRNA 136): involved in, IDA PMID:26450567
- PLA2G1B (phospholipase A2 group IB): involved in, ISS PMID:16005851
- TGFB2 (transforming growth factor beta 2): involved in, ISS

Genes annotated directly: involved in, IEA (11):
CD86, FADD, GPR31, IFNL2, IFNL3, IFNL4, LGALS9, LGALS9B, LGALS9C, NLRP10, PTPRJ

Genes annotated directly: involved in, IBA (18):
- B2M (beta-2-microglobulin)
- HLA-DMA (major histocompatibility complex, class II, DM alpha)
- HLA-DMB (major histocompatibility complex, class II, DM beta)
- HLA-DOA (major histocompatibility complex, class II, DO alpha)
- HLA-DOB (major histocompatibility complex, class II, DO beta)
- HLA-DPA1 (major histocompatibility complex, class II, DP alpha 1)
- HLA-DPB1 (major histocompatibility complex, class II, DP beta 1)
- HLA-DQA1 (major histocompatibility complex, class II, DQ alpha 1)
- HLA-DQA2 (major histocompatibility complex, class II, DQ alpha 2)
- HLA-DQB1 (major histocompatibility complex, class II, DQ beta 1)
- HLA-DQB2 (major histocompatibility complex, class II, DQ beta 2)
- HLA-DRA (major histocompatibility complex, class II, DR alpha)
- HLA-DRB1 (major histocompatibility complex, class II, DR beta 1)
- HLA-DRB3 (major histocompatibility complex, class II, DR beta 3)
- HLA-DRB4 (major histocompatibility complex, class II, DR beta 4)
- HLA-DRB5 (major histocompatibility complex, class II, DR beta 5)
- IL15 (interleukin 15)
- RSAD2 (radical S-adenosyl methionine domain containing 2)

Complexes and other annotated entities (11):
- Alternative pathway C3 convertase complex C3bBb: involved in, NAS PMID:27031863
- Alternative pathway fluid-phase C3 convertase complex C3(H2O)Bb: involved in, NAS PMID:27031863
- Alternative pathway pathogen cell-bound C3 convertase complex C3bBbP: involved in, NAS PMID:23901101
- Alternative pathway pathogen cell-bound C5 convertase complex C3bBbC3bP: involved in, NAS PMID:23901101
- Alternative pathway solid-phase C5 convertase complex C3bBbC3b: involved in, NAS PMID:27031863
- Classical and lectin pathway C3 convertase complex C4b2a-A: involved in, NAS PMID:19302245
- Classical and lectin pathway C3 convertase complex C4b2a-B: involved in, NAS PMID:19302245
- Classical and lectin pathway C5 convertase complex C4b2a3b-A: involved in, NAS PMID:12878586
- Classical and lectin pathway C5 convertase complex C4b2a3b-B: involved in, NAS PMID:12878586
- Complement C3b complex: involved in, NAS PMID:15454921
- Membrane attack complex: involved in, NAS PMID:30552328

GO term: positive regulation of immune response
Any process that activates or increases the frequency, rate or extent of the immune response, the immunological reaction of an organism to an immunogenic stimulus.
Identifier: GO:0050778
Synonyms: up regulation of immune response; up-regulation of immune response; upregulation of immune response
Parent terms: is a positive regulation of immune system process; is a positive regulation of response to stimulus; is a regulation of immune response
Regulates: positively regulates immune response
Child terms with annotated genes: activation of immune response (372); positive regulation of adaptive immune response (111); positive regulation of type 2 immune response (14); positive regulation of immune response to tumor cell (18); positive regulation of inflammatory response to antigenic stimulus (7); positive regulation of humoral immune response (21); positive regulation of mast cell activation involved in immune response (1); positive regulation of eosinophil degranulation (2); positive regulation of neutrophil degranulation (3); positive regulation of memory T cell differentiation (9); positive regulation of innate immune response (313); positive regulation of T-helper cell differentiation (23); positive regulation of antigen receptor-mediated signaling pathway (25); positive regulation of Fc receptor mediated stimulatory signaling pathway (6); positive regulation of plasma cell differentiation (4); positive regulation of T cell activation via T cell receptor contact with antigen bound to MHC molecule on antigen presenting cell (3)
